CFAP54 (Homo sapiens): relations recorded in MSigDB transcription factor motif sets

CFAP54 has its expression controlled by FOXO4; MEF2A; SREBF1.